Gene list: Abnormal Retina Apoptosis MP:0006072
Species: Mus musculus
Database: Enrichr library MGI Mammalian Phenotype Level 4 2024
Set type: genes associated with a phenotype
Resource: http://www.informatics.jax.org/

Genes (15):
Sstr1, Neurod1, Rdh12, Fgf10, Rb1, MIR124-1HG, Slc4a7, MIR124-1, Mmp9, Ahi1, Asic3, Grk1, Cacna1f, Pfdn5, Bbs10
